microRNA set: neuroblast delamination (GO:0060234)
Species: Homo sapiens
Database: miEAA, GO Annotations indirect mature

microRNAs (22):
- hsa-miR-6771-5p
- hsa-miR-3614-5p
- hsa-miR-665
- hsa-miR-31-5p
- hsa-miR-575
- hsa-miR-7977
- hsa-miR-3929
- hsa-miR-6858-3p
- hsa-miR-4649-3p
- hsa-miR-34b-3p
- hsa-miR-6500-3p
- hsa-miR-4676-5p
- hsa-miR-485-5p
- hsa-miR-7160-5p
- hsa-miR-5690
- hsa-miR-4478
- hsa-miR-1827
- hsa-miR-4662a-5p
- hsa-miR-6884-5p
- hsa-miR-6863
- hsa-miR-3123
- hsa-miR-6746-5p
